Organism: Homo sapiens
Source: Enrichr library DisGeNET
Set type: genes associated with a disease
Resource: https://www.disgenet.org

Genes (12):
- CALM2 (calmodulin 2)
- CALM3 (calmodulin 3)
- CD3E (CD3 epsilon subunit of T-cell receptor complex)
- GORASP1 (golgi reassembly stacking protein 1)
- IFNG (interferon gamma)
- IL2 (interleukin 2)
- NFKB1 (nuclear factor kappa B subunit 1)
- RELA (RELA proto-oncogene, NF-kB subunit)
- SYT1 (synaptotagmin 1)
- TNF (tumor necrosis factor)
- TP53 (tumor protein p53)
- WNK1 (WNK lysine deficient protein kinase 1)

Set: Reticuloendotheliosis, X-linked
